ITM2B-related cerebral amyloid angiopathy 2
Rattus norvegicus, Alliance of Genome Resources disease annotations

A cerebral amyloid angiopathy characterized by ataxia, intention tremor, psychosis and dementia that has material basis in an autosomal dominant mutation of the ITM2B gene on chromosome 13q14.2.

Identifier: DOID:0070030
Synonyms: ADAN AMYLOIDOSIS; cerebellar ataxia, cataract, deafness, and dementia or psychosis; familial Danish dementia; FDD; heredopathia ophthalmootoencephalica; HOOE
Parent terms: is a autosomal dominant disease; is a cerebellar ataxia; is a dementia; is a cataract; is a Deafness; is a cerebral amyloid angiopathy
Evidence codes: IEA electronic annotation

Associated genes (1):
- Itm2b (integral membrane protein 2B): implicated via orthology, IEA based on ITM2B (Hsa)
